Transcription factor: NFX1 (nuclear transcription factor, X-box binding 1)
Species: Homo sapiens
Database: DoRothEA, low-confidence levels D and E
Confidence scale: A (highest, curated) to E (lowest, predicted from motifs or co-expression)

Confidence E, positive mode of regulation (623):
AASS, AATF, ABCE1, ABCF1, ABCF3, ACACA, ACOX1, ACP1, ACVR1B, ADAM17, ADNP2, AFG3L2, AGFG1, AIMP1, AIMP2, AKAP13, AKAP8, ALG11, ALKBH2, AMBRA1, ANKLE2, ANKRD11, ANKRD12, ANKRD17, ANKRD28,
ANXA7, AP1G1, AQR, ARFGEF1, ARFGEF2, ARID1A, ARIH1, ARIH2, ARMC8, ASH1L, ATG2A, ATG2B, ATMIN, ATP6V0A2, ATXN1L, AVL9, B3GALNT2, BAZ1B, BAZ2A, BCL2L13, BECN1, BET1L, BFAR, BIRC6, BMS1,
BNIP2, BOD1L1, BRAP, BRD1, BRD4, BRD9, BRPF1, BRWD3, BTAF1, BTF3L4, C5orf22, CAST, CBLL1, CC2D1B, CCNT1, CDC37L1, CDC5L, CDK12, CEBPZ, CERCAM, CHD2, CHD7, CHD8, CIAO1, CIAPIN1,
CLINT1, CLIP1, CLIP4, CLPX, CNOT1, CNOT9, COBLL1, COG1, CSNK1A1, CUL3, CUL4A, CUTC, DAP3, DCAF1, DCAF16, DDB1, DDX10, DDX18, DDX19A, DDX19B, DDX24, DDX27, DDX3X, DDX42, DDX46,
DDX55, DHDDS, DHX15, DHX29, DHX33, DHX36, DHX38, DHX8, DIABLO, DIS3, DKC1, DLST, DMXL1, DNAJA2, DNAJC24, DNTTIP2, DOCK5, DOP1A, DPH6, DYNC1LI2, EAPP, ECPAS, EDC4, EDRF1, EFEMP2,
EFTUD2, EGFR, EIF2A, EIF2B4, EIF3A, EIF3B, EIF3H, EIF4ENIF1, EIF4H, EIF5, ELP2, ENOSF1, ENTPD4, EP300, ERBIN, ERVK3-1, ESF1, ESYT2, ETF1, EXOC3, EXOSC2, EXOSC7, EXOSC9, FAF1, FAF2,
FAM120B, FAM168B, FAM89B, FARP2, FASTKD2, FBXO21, FBXO38, FBXO4, FBXW2, FBXW8, FEM1C, FHIP2A, FNBP4, FOXJ3, FUBP3, GAL3ST4, GAPVD1, GART, GATAD2B, GBF1, GCN1, GFPT1, GGNBP2, GIGYF2, GK5,
GLYR1, GNG11, GNL2, GOLGA4, GOLGB1, GON4L, GOSR1, GPHN, GPN2, GTF2IRD1, GTF3C2, GTF3C3, GTPBP1, GTPBP4, HACL1, HAUS2, HEATR1, HECTD1, HMGXB3, HMGXB4, HNRNPK, HNRNPL, HNRNPUL1, HSPA14, HSPA9,
HUWE1, IARS1, ICE1, IFT54, IFT88, IK, ILF3, INO80, INO80D, IPO8, IPO9, IREB2, IST1, ITCH, JOSD2, KAT5, KAT7, KCTD9, KDM3B, KDM5A, KDM6A, KHDRBS1, KIAA0232, KICS2, KMT2B,
KMT2D, KPNA1, KPNB1, LAMTOR2, LANCL2, LARP1, LARP1B, LARP4B, LIG3, LMTK2, LNX2, LONP2, LPCAT3, LRPPRC, LSM14A, LTN1, LTV1, LUC7L2, M6PR, MAP2K4, MAPKAPK5, MARCHF6, MCCC2, MCM3AP, MDC1,
MDN1, MED1, MED14, METTL14, METTL16, METTL8, MFN1, MIEF1, MIOS, MKRN1, MKRN2, MPHOSPH10, MRPL9, MRRF, MTHFD2L, MTMR1, MTOR, MTPAP, MTR, MTRR, MYSM1, N4BP1, NAA25, NAF1, NARS1,
NAT10, NCOA6, NDUFB2, NDUFB3, NEMF, NEU3, NFATC2IP, NFATC3, NGDN, NIPBL, NKAPD1, NOC3L, NOL10, NOL6, NOLC1, NOM1, NONO, NOP14, NOP58, NOP9, NPLOC4, NPM1, NSMAF, NSRP1, NSUN2,
NSUN4, NT5C2, NTHL1, NUB1, NUCLEOLIN, NUFIP1, NUP107, NUP133, NUP153, NUP155, NUP160, NUP205, NUP214, NUP88, NUP98, OAZ1, OCRL, OPA1, OSBP, PA2G4, PAFAH1B1, PAICS, PALB2, PATJ, PCBD1,
PCYT1A, PDAP1, PDCD11, PES1, PHF12, PHF8, PIGW, PIK3C3, PIK3R4, PITHD1, PITPNA, PITRM1, PLAA, PLOD1, PLRG1, PMM2, PNO1, POLE3, POLR1A, POLR1B, POLR1F, POLR2B, POLR3A, POLR3C, POLR3E,
POM121, POM121C, POU2F1, PPFIA1, PPIG, PPME1, PPP4R1, PPP4R3A, PPP6R3, PPRC1, PRDM4, PRKAA1, PRMT5, PROSER1, PRPF38B, PRPF4, PRPF40A, PRPF6, PRPF8, PSEN1, PSMA3, PSMC1, PSMD11, PSMD12, PSMD6,
PSMD7, PSME4, PSPC1, PTPN1, PWP1, PYROXD1, QRICH1, RABEP1, RAD50, RAD54L2, RAF1, RALGAPB, RARS1, RBM17, RBM25, RBM28, RBM3, RBM8A, RBMX, RFC1, RFFL, RGPD5, RINT1, RIOK1, RIOK3,
RIPK1, RLF, RMP64, RNASEH1, RNF115, RNF31, RNMT, ROGDI, RPRD1B, RRN3, RRP15, RRP1B, RRS1, RSL1D1, RSPRY1, RSRC2, RTF1, SAMD4B, SAP130, SAR1B, SARS1, SART3, SCAF4, SCAF8, SCO1,
SDAD1, SEC16A, SEC23IP, SEC24C, SEC63, SECISBP2, SEH1L, SELENOI, SENP1, SENP2, SERPINH1, SETD2, SETD6, SETDB1, SF1, SF3B3, SFMBT1, SFPQ, SIK3, SIN3A, SLC20A2, SLC25A13, SLC25A44, SLC30A9, SLC35E1,
SLC7A1, SLC7A6, SLU7, SMARCA5, SMARCC1, SMC1A, SMC5, SMCR8, SMU1, SNIP1, SNRNP200, SNRPA1, SNW1, SON, SP2, SPEN, SPIRE1, SPR, SREK1, SRP54, SRP68, SRP72, SRPRA, SRSF10, STAG1,
STAM, STAMBP, STEEP1, SUPT16H, SUPT5H, SUPT6H, SUPV3L1, SYNCRIP, TACC2, TADA2A, TAF1, TAF15, TAF2, TAF4B, TAF5L, TAF9, TASOR2, TBP, TCERG1, TERF2, TEX10, TFIP11, TGFBRAP1, TGS1, THOC2,
THRAP3, THUMPD3, TIMM23B, TLK2, TMEM192, TMEM87A, TNKS, TNKS2, TNPO2, TOMM20, TOP3A, TOX4, TPP2, TPR, TRAPPC10, TRAPPC11, TRAPPC8, TRIM24, TRIM26, TRIM33, TRIM35, TRIM39, TRIM44, TRIO, TRIP12,
TRMO, TRMT5, TRMT6, TSR1, TSSK4, TSTD2, TTC19, TTF1, TUBGCP5, TWF2, TXLNG, TYW1, UBAP2, UBAP2L, UBE4A, UBIAD1, UBN1, UBQLN1, UBR7, UBXN4, UFL1, URB1, URB2, USP14, USP16,
USP24, USP34, USP36, USP54, USP7, USP8, UTP14A, UTP15, UTP18, UTP20, UTP25, UTP4, VEGFB, VIRMA, VKORC1, VPS13D, VPS26C, WAPL, WBP11, WBP2, WDR20, WDR43, WDR55, WDR74, WDR75,
WHAMM, WRN, XPC, XPO4, XPO5, XRCC5, XRN2, YLPM1, YTHDF2, YY1AP1, ZBTB24, ZBTB43, ZBTB5, ZC3H14, ZFP91, ZKSCAN8, ZNF12, ZNF134, ZNF142, ZNF155, ZNF16, ZNF275, ZNF3, ZNF317, ZNF324,
ZNF324B, ZNF326, ZNF33A, ZNF343, ZNF394, ZNF432, ZNF507, ZNF592, ZNF622, ZNF629, ZNF655, ZNF7, ZNF773, ZNF778, ZNF791, ZNF800, ZNF805, ZNFX1, ZNG1A, ZPR1, ZSCAN25, ZXDC, ZZEF1
